Disease: synpolydactyly
Species: Rattus norvegicus
Database: Alliance of Genome Resources disease annotations
Description: A syndactyly characterized by an increased number of digits; often a result of a mutation in the HOXD13 gene.
Identifier: DOID:0060242
Synonyms: syndactyly type 2
Parent terms: is a syndactyly
Evidence codes: IEA electronic annotation

Associated genes (1):
- Hoxd13 (homeo box D13): implicated via orthology, IEA based on HOXD13 (Hsa); IEA based on HOXD13 (Hsa), Hoxd13 (Mmu)
